Organism: Homo sapiens
Source: miEAA, miRWalk GO mature

microRNAs (5):
hsa-miR-193b-3p, hsa-miR-30c-5p, hsa-miR-34a-5p, hsa-miR-484, hsa-miR-98-5p

microRNA set: GO0043103 hypoxanthine salvage
